LINC00207
Homo sapiens, Enrichr library lncHUB lncRNA Co-Expression

Set type: genes whose expression correlates most with the named gene across public RNA-seq samples
Resource: https://amp.pharm.mssm.edu/lnchub/

Genes (100):
- ABCB5 (ATP binding cassette subfamily B member 5)
- ABL2 (ABL proto-oncogene 2, non-receptor tyrosine kinase)
- ACTG1 (actin gamma 1)
- BIRC5 (baculoviral IAP repeat containing 5)
- BRD9 (bromodomain containing 9)
- C5orf22 (chromosome 5 open reading frame 22)
- CAPN3 (calpain 3)
- CBX2 (chromobox 2)
- CBY1 (chibby 1, beta catenin antagonist)
- CCDC127 (coiled-coil domain containing 127)
- CCN5 (cellular communication network factor 5)
- CCNE1 (cyclin E1)
- CEP295NL (CEP295 N-terminal like)
- CHSY3 (chondroitin sulfate synthase 3)
- CLOCK (clock circadian regulator)
- CLP1 (cleavage factor polyribonucleotide kinase subunit 1)
- CRACD (capping protein inhibiting regulator of actin dynamics)
- CRKL (CRK like proto-oncogene, adaptor protein)
- CSNK1E (casein kinase 1 epsilon)
- DBN1 (drebrin 1)
- DCT (dopachrome tautomerase)
- DDX41 (DEAD-box helicase 41)
- DEFB116 (defensin beta 116)
- DSTYK (dual serine/threonine and tyrosine protein kinase)
- EDNRB (endothelin receptor type B)
- EIF4A3 (eukaryotic translation initiation factor 4A3)
- ENTHD1 (ENTH domain containing 1)
- EXOC1 (exocyst complex component 1)
- FAF2 (Fas associated factor family member 2)
- GJA3 (gap junction protein alpha 3)
- GPRIN1 (G protein regulated inducer of neurite outgrowth 1)
- HPS4 (HPS4 biogenesis of lysosomal organelles complex 3 subunit 2)
- IFT81 (intraflagellar transport 81)
- KCNH3 (potassium voltage-gated channel subfamily H member 3)
- KCTD20 (potassium channel tetramerization domain containing 20)
- KDELR3 (KDEL endoplasmic reticulum protein retention receptor 3)
- KIAA1191 (KIAA1191)
- KIF6 (kinesin family member 6)
- KIT (KIT proto-oncogene, receptor tyrosine kinase)
- KLHL22 (kelch like family member 22)
- KRTAP23-1 (keratin associated protein 23-1)
- LINC02218 (long independently transcribed non-coding RNA 2218)
- LMAN2 (lectin, mannose binding 2)
- LMBRD2 (LMBR1 domain containing 2)
- LYST (lysosomal trafficking regulator)
- LZTR1 (leucine zipper like post translational regulator 1)
- MAP2K6 (mitogen-activated protein kinase kinase 6)
- MED10 (mediator complex subunit 10)
- MED15 (mediator complex subunit 15)
- MTMR12 (myotubularin related protein 12)
- MYO10 (myosin X)
- NES (nestin)
- NIPBL (NIPBL cohesin loading factor)
- NSG1 (neuronal vesicle trafficking associated 1)
- NUP155 (nucleoporin 155)
- OR10W1 (olfactory receptor family 10 subfamily W member 1)
- OR1D5 (olfactory receptor family 1 subfamily D member 5)
- OR4C46 (olfactory receptor family 4 subfamily C member 46)
- OR51V1 (olfactory receptor family 51 subfamily V member 1)
- OR6C75 (olfactory receptor family 6 subfamily C member 75)
- OR7A17 (olfactory receptor family 7 subfamily A member 17)
- OR7A5 (olfactory receptor family 7 subfamily A member 5)
- OR9Q2 (olfactory receptor family 9 subfamily Q member 2)
- OSTM1 (osteoclastogenesis associated transmembrane protein 1)
- OTUD7B (OTU deubiquitinase 7B)
- P2RX6 (purinergic receptor P2X 6)
- PAX3 (paired box 3)
- PDCD6 (programmed cell death 6)
- PHACTR1 (phosphatase and actin regulator 1)
- PI4KA (phosphatidylinositol 4-kinase alpha)
- PLXNC1 (plexin C1)
- PMEL (premelanosome protein)
- PRDM7 (PR/SET domain 7)
- RPL10 (ribosomal protein L10)
- RTL6 (retrotransposon Gag like 6)
- SCFD2 (sec1 family domain containing 2)
- SGCD (sarcoglycan delta)
- SGTB (small glutamine rich tetratricopeptide repeat co-chaperone beta)
- SHC4 (SHC adaptor protein 4)
- SLC22A16 (solute carrier family 22 member 16)
- SLC26A11 (solute carrier family 26 member 11)
- SLC45A2 (solute carrier family 45 member 2)
- SNAP29 (synaptosome associated protein 29)
- SNCA (synuclein alpha)
- SORT1 (sortilin 1)
- SOX13 (SRY-box transcription factor 13)
- SQSTM1 (sequestosome 1)
- SRRD (SRR1 domain containing)
- SSRP1 (structure specific recognition protein 1)
- ST6GALNAC2 (ST6 N-acetylgalactosaminide alpha-2,6-sialyltransferase 2)
- STX7 (syntaxin 7)
- TFIP11 (tuftelin interacting protein 11)
- THAP7 (THAP domain containing 7)
- TIMP2 (TIMP metallopeptidase inhibitor 2)
- TMED9 (transmembrane p24 trafficking protein 9)
- TMEM184B (transmembrane protein 184B)
- TOMM22 (translocase of outer mitochondrial membrane 22)
- TSPAN17 (tetraspanin 17)
- VAT1 (vesicle amine transport 1)
- VPS26C (VPS26 endosomal protein sorting factor C)
